Organism: Homo sapiens
Source: DisGeNET, curated associations
Class: Disease or Syndrome

Associated genes (28):
- AR (androgen receptor): score 0.30; CTD; 1 papers
- BMAL1 (basic helix-loop-helix ARNT like 1): score 0.30; CTD; 1 papers
- CEBPA (CCAAT enhancer binding protein alpha): score 0.30; CTD; 1 papers
- CEBPB (CCAAT enhancer binding protein beta): score 0.30; CTD; 1 papers
- CCN2 (cellular communication network factor 2): score 0.30; CTD; 1 papers
- CYP17A1 (cytochrome P450 family 17 subfamily A member 1): score 0.30; CTD; 1 papers
- CYP19A1 (cytochrome P450 family 19 subfamily A member 1): score 0.30; CTD; 1 papers
- DHFR (dihydrofolate reductase): score 0.30; CTD; 1 papers
- ESR1 (estrogen receptor 1): score 0.30; CTD; 1 papers
- ESR2 (estrogen receptor 2): score 0.30; CTD; 1 papers
- FSHB (follicle stimulating hormone subunit beta): score 0.30; CTD; 1 papers
- NR5A2 (nuclear receptor subfamily 5 group A member 2): score 0.30; CTD; 1 papers
- LEP (leptin): score 0.30; CTD; 1 papers
- LEPR (leptin receptor): score 0.30; CTD; 1 papers
- LHB (luteinizing hormone subunit beta): score 0.30; CTD; 1 papers
- LIF (LIF interleukin 6 family cytokine): score 0.30; CTD; 1 papers
- MTHFR (methylenetetrahydrofolate reductase): score 0.30; CTD; 1 papers
- PAPPA (pappalysin 1): score 0.30; CTD; 1 papers
- MAPK1 (mitogen-activated protein kinase 1): score 0.30; CTD; 1 papers
- MAPK3 (mitogen-activated protein kinase 3): score 0.30; CTD; 1 papers
- PRL (prolactin): score 0.30; CTD; 1 papers
- SMO (smoothened, frizzled class receptor): score 0.30; CTD; 1 papers
- NR2F2 (nuclear receptor subfamily 2 group F member 2): score 0.30; CTD; 1 papers
- TP53 (tumor protein p53): score 0.30; CTD; 1 papers
- NR1I2 (nuclear receptor subfamily 1 group I member 2): score 0.30; CTD; 1 papers
- CACNA2D2 (calcium voltage-gated channel auxiliary subunit alpha2delta 2): score 0.30; CTD; 1 papers
- ADIPOR1 (adiponectin receptor 1): score 0.30; CTD; 1 papers
- ADIPOR2 (adiponectin receptor 2): score 0.30; CTD; 1 papers

Disease: Subfertility, Female
UMLS: C0341869
